# Tetradioxin

Organism: Homo sapiens
Source: DSigDB
Evidence: text mining of abstracts

Genes named with it (38):
- ACHE (acetylcholinesterase (Yt blood group)): PMID 21414370, 23426015, 23426015, 23780851, 24243026, 24243026
- AHR (aryl hydrocarbon receptor): PMID 22394227, 21981577, 21570996, 20403408, 21958697, 21958697
- ALDH3A1 (aldehyde dehydrogenase 3 family member A1): PMID 21215274, 20619336, 24355419, 24519526, 22206977, 22206977
- ATP8A2 (ATPase phospholipid transporting 8A2): PMID 19926830, 23361953, 22082335, 22911699, 20399798, 22615911
- AURKB (aurora kinase B): PMID 20832391, 21419197, 22044530, 21441140, 23855798, 23228475
- CASP3 (caspase 3): PMID 20506271, 24594276, 20153503, 20302886, 21534955, 22986482
- CD4 (CD4 molecule): PMID 20146706, 22843439, 23041608, 23780851, 23592130, 22561122
- CD86 (CD86 molecule): PMID 20211938, 21807014, 20350561, 23433705, 23999131, 21097750
- CDT1 (chromatin licensing and DNA replication factor 1): PMID 25016329, 25016329, 25016329, 23212123, 20395535, 21048045
- CYGB (cytoglobin): PMID 22711420, 21786751, 20387876, 22213473, 20652238, 24858342
- CYP2B6 (cytochrome P450 family 2 subfamily B member 6): PMID 22711420, 20435547, 24349563, 20020262, 24038852, 21419197
- CYP2C8 (cytochrome P450 family 2 subfamily C member 8): PMID 20888792, 22342509, 23509697, 21458548, 21216307, 23587668
- DDR2 (discoidin domain receptor tyrosine kinase 2): PMID 24950180, 20561557, 23639249, 21145940, 21145940, 24161567
- ESR1 (estrogen receptor 1): PMID 24213842, 22014662, 21640702, 22034498, 23997109, 23142599
- FOXP3 (forkhead box P3): PMID 20146706, 21068375, 22110376, 23041608, 24586378, 23592130
- GPX1 (glutathione peroxidase 1): PMID 22033432, 22173955, 24114387, 24566691, 24188713
- HBB (hemoglobin subunit beta): PMID 23674506, 23369756, 23423713, 20188822, 24675095
- HEBP1 (heme binding protein 1): PMID 23800876, 23800876, 20951181, 21843634, 20395535, 23583297
- HMOX1 (heme oxygenase 1): PMID 22579925, 24418412, 23583297, 22570534, 20837117, 20837117
- IDO1 (indoleamine 2,3-dioxygenase 1): PMID 22970246, 20350561, 23798565, 23798565, 23999131, 23999131
- IL10 (interleukin 10): PMID 21312323, 22110376, 21925233, 20007828, 20732991, 23642494
- IL27 (interleukin 27): PMID 22888330, 22888330, 20007828, 23780851, 22491429, 22491429
- IL2RA (interleukin 2 receptor subunit alpha): PMID 23041608, 24586378, 23592130, 20350561, 23433705
- IL4 (interleukin 4): PMID 20442065, 21312323, 22110376, 22572380, 24051191, 22561122
- IL6 (interleukin 6): PMID 21104991, 20511231, 22564538, 23639249, 24521260, 22273745
- INS (insulin): PMID 23294302, 20350561, 24050715, 21646728, 20181658
- ITGB2 (integrin subunit beta 2): PMID 23164664, 20350561, 23433705, 23999131, 21948866, 21097750
- KRT6B (keratin 6B): PMID 21764134, 22273259, 19784771, 22095843, 21989166, 23142756
- LDHA (lactate dehydrogenase A): PMID 22202464, 21938470, 22778115, 22453904, 22615911
- MAPK3 (mitogen-activated protein kinase 3): PMID 24927102, 20450880, 23584357, 22361730, 20181658
- MIA3 (MIA SH3 domain ER export factor 3): PMID 22113079, 22652426, 20554057, 23394719, 20371273, 21134488
- PAH (phenylalanine hydroxylase): PMID 20231332, 24408822, 24361490, 24063652, 21028851
- RNASEH2A (ribonuclease H2 subunit A): PMID 20359356, 23357550, 24469321, 24469321, 24469321
- SLC26A1 (solute carrier family 26 member 1): PMID 22342509, 22579925, 22535251, 23800876, 20951181, 21215274
- SLC52A2 (solute carrier family 52 member 2): PMID 22076448, 20005886, 20005886, 20035023, 22159698, 24335393
- SLC7A1 (solute carrier family 7 member 1): PMID 19085997, 21544919, 22762285, 21806661, 21714773, 21486423
- TNF (tumor necrosis factor): PMID 19821784, 23583884, 21979172, 20350561, 24154488, 20181658
- TP53 (tumor protein p53): PMID 21323611, 19085997, 20478272, 20299546, 22015590, 20610613
